Organism: Homo sapiens
Source: GeneSigDB
Tissue: Leukemia
Study organism: Human
Platform: affy_U133A
Source paper: PMID 16617318, SuppTable21

Genes (112):
- CASP7 (caspase 7)
- CD40LG (CD40 ligand)
- CSTA (cystatin A)
- SAT1 (spermidine/spermine N1-acetyltransferase 1)
- MTMR1 (myotubularin related protein 1)
- S100A12 (S100 calcium binding protein A12)
- PLAUR (plasminogen activator, urokinase receptor)
- RNASE2 (ribonuclease A family member 2)
- H1-4 (H1.4 linker histone, cluster member)
- RNASE3 (ribonuclease A family member 3)
- UBR5 (ubiquitin protein ligase E3 component n-recognin 5)
- APOBEC3A (apolipoprotein B mRNA editing enzyme catalytic subunit 3A)
- MACO1 (macoilin 1)
- KLF4 (KLF transcription factor 4)
- CASP8 (caspase 8)
- GLS (glutaminase)
- LDLRAP1 (low density lipoprotein receptor adaptor protein 1)
- PTPRCAP (protein tyrosine phosphatase receptor type C associated protein)
- TYW2 (tRNA wybutosine-synthesizing protein 2)
- EGFL7 (EGF like domain multiple 7)
- PRKCH (protein kinase C eta)
- FOS (Fos proto-oncogene, AP-1 transcription factor subunit)
- PTP4A3 (protein tyrosine phosphatase 4A3)
- SOCS5 (suppressor of cytokine signaling 5)
- SLC12A7 (solute carrier family 12 member 7)
- MIR3187 (microRNA 3187)
- MXD1 (MAX dimerization protein 1)
- AKIP1 (A-kinase interacting protein 1)
- UBA6 (ubiquitin like modifier activating enzyme 6)
- TTF1 (transcription termination factor 1)
- CYTH1 (cytohesin 1)
- PADI2 (peptidyl arginine deiminase 2)
- MPO (myeloperoxidase)
- CD34 (CD34 molecule)
- RB1CC1 (RB1 inducible coiled-coil 1)
- DLG1 (discs large MAGUK scaffold protein 1)
- AKAP11 (A-kinase anchoring protein 11)
- CYB561 (cytochrome b561)
- ZFP36 (ZFP36 zinc finger CCCH-type)
- HLA-DRB1 (major histocompatibility complex, class II, DR beta 1)
- TRIM22 (tripartite motif containing 22)
- RALGDS (ral guanine nucleotide dissociation stimulator)
- H3C7 (H3 clustered histone 7)
- DEGS1 (delta 4-desaturase, sphingolipid 1)
- MBNL2 (muscleblind like splicing regulator 2)
- TMEM268 (transmembrane protein 268)
- TMEM185B (transmembrane protein 185B)
- SYNJ2 (synaptojanin 2)
- IL15RA (interleukin 15 receptor subunit alpha)
- TENT5C (terminal nucleotidyltransferase 5C)
- BST1 (bone marrow stromal cell antigen 1)
- LEMD3 (LEM domain containing 3)
- GIMAP6 (GTPase, IMAP family member 6)
- ITGA5 (integrin subunit alpha 5)
- TUBB2A (tubulin beta 2A class IIa)
- CD52 (CD52 molecule)
- MARCHF6 (membrane associated ring-CH-type finger 6)
- HCP5 (HLA complex P5)
- RNF14 (ring finger protein 14)
- CD74 (CD74 molecule)
- ANP32E (acidic nuclear phosphoprotein 32 family member E)
- C5AR1 (complement C5a receptor 1)
- LTF (lactotransferrin)
- LBH (LBH regulator of Wnt signaling pathway)
- H1-5 (H1.5 linker histone, cluster member)
- CD200 (CD200 molecule)
- CTNND1 (catenin delta 1)
- SMAD3 (SMAD family member 3)
- DENND4A (DENN domain containing 4A)
- CDYL (chromodomain Y like)
- CXCL8 (C-X-C motif chemokine ligand 8)
- NCOA3 (nuclear receptor coactivator 3)
- JUNB (JunB proto-oncogene, AP-1 transcription factor subunit)
- PRTN3 (proteinase 3)
- DICER1 (dicer 1, ribonuclease III)
- RHOC (ras homolog family member C)
- H3C3 (H3 clustered histone 3)
- TNFRSF10B (TNF receptor superfamily member 10b)
- LCN2 (lipocalin 2)
- H1-3 (H1.3 linker histone, cluster member)
- PSEN1 (presenilin 1)
- PHF10 (PHD finger protein 10)
- GIMAP5 (GTPase, IMAP family member 5)
- G0S2 (G0/G1 switch 2)
- ITPR1 (inositol 1,4,5-trisphosphate receptor type 1)
- S100P (S100 calcium binding protein P)
- HCCS (holocytochrome c synthase)
- FTH1 (ferritin heavy chain 1)
- SECISBP2L (SECIS binding protein 2 like)
- ABL1 (ABL proto-oncogene 1, non-receptor tyrosine kinase)
- KCTD5 (potassium channel tetramerization domain containing 5)
- LEPROTL1 (leptin receptor overlapping transcript like 1)
- SOCS2 (suppressor of cytokine signaling 2)
- HLA-DPA1 (major histocompatibility complex, class II, DP alpha 1)
- XPC (XPC complex subunit, DNA damage recognition and repair factor)
- PPM1F (protein phosphatase, Mg2+/Mn2+ dependent 1F)
- APOL2 (apolipoprotein L2)
- ARL6IP5 (ARF like GTPase 6 interacting protein 5)
- DUSP7 (dual specificity phosphatase 7)
- LUZP1 (leucine zipper protein 1)
- RAB6A (RAB6A, member RAS oncogene family)
- CEBPB (CCAAT enhancer binding protein beta)
- SERPINB8 (serpin family B member 8)
- H3C8 (H3 clustered histone 8)
- H3C2 (H3 clustered histone 2)
- HLA-DRA (major histocompatibility complex, class II, DR alpha)
- FCER1G (Fc epsilon receptor Ig)
- RAB2A (RAB2A, member RAS oncogene family)
- DERL1 (derlin 1)
- MTNAP1 (mitochondrial nucleoid associated protein 1)
- NPDC1 (neural proliferation, differentiation and control 1)
- FOSB (FosB proto-oncogene, AP-1 transcription factor subunit)

Signature: Leukemia_Zheng06_114genes
Supplementary table 2. Genes (n=114) that distinguish CP and BP stages of CML (p<10-4)  sorted by fold change  * no transcript known
